Organism: Homo sapiens
Source: miEAA, NPInter mature

microRNAs (72):
hsa-miR-126-3p, hsa-miR-1272, hsa-miR-1285-3p, hsa-miR-137-3p, hsa-miR-144-3p, hsa-miR-147a, hsa-miR-148a-3p, hsa-miR-148b-3p, hsa-miR-151a-3p, hsa-miR-152-3p, hsa-miR-16-1-3p, hsa-miR-190a-5p, hsa-miR-190b-5p, hsa-miR-191-3p, hsa-miR-1914-3p, hsa-miR-193b-3p, hsa-miR-200c-3p, hsa-miR-203a-3p, hsa-miR-205-3p, hsa-miR-218-1-3p, hsa-miR-298, hsa-miR-29a-3p, hsa-miR-30a-3p, hsa-miR-30b-3p, hsa-miR-30c-1-3p,
hsa-miR-30d-3p, hsa-miR-30e-3p, hsa-miR-3136-5p, hsa-miR-3144-3p, hsa-miR-3145-3p, hsa-miR-3146, hsa-miR-3201, hsa-miR-323a-3p, hsa-miR-326, hsa-miR-330-3p, hsa-miR-338-3p, hsa-miR-33a-3p, hsa-miR-374a-3p, hsa-miR-374b-3p, hsa-miR-376a-3p, hsa-miR-376b-3p, hsa-miR-376c-3p, hsa-miR-424-3p, hsa-miR-4275, hsa-miR-4287, hsa-miR-4289, hsa-miR-4314, hsa-miR-449c-3p, hsa-miR-486-3p, hsa-miR-489-3p,
hsa-miR-494-3p, hsa-miR-514a-3p, hsa-miR-514b-3p, hsa-miR-520f-3p, hsa-miR-548d-3p, hsa-miR-548m, hsa-miR-548u, hsa-miR-548x-3p, hsa-miR-567, hsa-miR-570-3p, hsa-miR-582-3p, hsa-miR-586, hsa-miR-599, hsa-miR-612, hsa-miR-616-3p, hsa-miR-636, hsa-miR-640, hsa-miR-708-3p, hsa-miR-770-5p, hsa-miR-877-3p, hsa-miR-888-3p, hsa-miR-93-3p

microRNA set: TOMM5
